# glycolipid metabolic process

Organism: Homo sapiens
Source: Harmonizome dataset GO Biological Process Annotations 2015
Set type: biological process

The chemical reactions and pathways involving glycolipids, a class of 1,2-di-O-acylglycerols joined at oxygen 3 by a glycosidic linkage to a carbohydrate part (usually a mono-, di- or tri-saccharide). Some substances classified as bacterial glycolipids have the sugar group acylated by one or more fatty acids and the glycerol group may be absent. (Gene Ontology, GO_0006664)

Genes (88):
A3GALT2, A4GALT, ALDH5A1, ARSA, ARSB, ARSD, ARSF, ARSG, ARSH, ARSI, ARSJ, ARSK, ARSL, ASAH1, ASAH2, B3GNT5, B4GALNT1, BAX, CERK, CLN3, CLN6, CREM, CTSA, CWH43, DPM1,
DPM2, DPM3, ENPP7, GAL3ST1, GALC, GBA1, GBA2, GBA3, GBGT1, GLA, GLB1, GM2A, GPLD1, HEXA, HEXB, ITGB8, KIT, LARGE1, MPPE1, NAGA, NEU1, NEU2, NEU3, NEU4, PGAP2,
PGAP3, PIGA, PIGB, PIGC, PIGF, PIGG, PIGH, PIGL, PIGO, PIGU, PIGV, PIGW, PIGY, PIGZ, PNLIPRP2, PSAP, PYURF, SERAC1, SMPD1, SMPD2, SMPD3, SMPD4, ST3GAL5, ST3GAL6, ST6GALNAC3,
ST6GALNAC4, ST6GALNAC5, ST6GALNAC6, ST8SIA1, ST8SIA2, ST8SIA3, ST8SIA4, ST8SIA5, ST8SIA6, STS, SUMF1, UGCG, UGT8

Link: http://amigo.geneontology.org/amigo/term/GO:0006664
